Set: MG-63
Species: Homo sapiens
Database: Enrichr library DepMap CRISPR GeneDependency CellLines 2023
Set type: genes whose CRISPR knockout reduces the fitness of a cancer cell line
Resource: https://depmap.org/

Genes (228):
FOSL1, DLG5, OTUD5, DOLPP1, ITGAV, ZC3H10, AKR1B15, CEND1, SVBP, ABHD15, CERS2, KCNA10, ATP5MG, MED10, OST4, SLC35B2, MED19, FUBP1, MED16, BBLN, SETD2, CNIH4, SCNM1, TMEM230, CHKA,
NXT1, MT1G, YJEFN3, IGLON5, KRTAP10-9, CDK6, USP18, SLC25A38, EIF2AK4, CDS2, NUP58, NACA2, RGPD4, GJA3, CTAGE9, ZNFX1, TMEM161A, RBSN, TSSK3, UBAP2L, MED7, AKTIP, ZNF506, PRDX2, ELMO2,
NISCH, VPS54, OR7G2, ALG5, WWTR1, IGF1R, FBLIM1, FGFR1OP2, ADCY8, SEPHS2, ZFC3H1, HS2ST1, TIPARP, BLTP3A, ITGB5, NPB, TAF6L, PNISR, GOLGA6L6, MARK2, CNOT2, DPM2, TOP1MT, FOXF1, RAB18,
FAM135B, IFNA4, NDUFA13, SUGP2, IMPDH1, C18ORF21, FURIN, GCN1, INS, DICER1, INPP5A, FAM25A, ANO8, MAP1LC3B, SCRN2, H2AC8, IRF2, DPY30, UBE2H, FGFR1, PSTK, SPATS1, STT3A, ATXN10, HOXD13,
BRCA1, MAST1, DEF8, H2AC7, OR4C46, ALX3, AQP7, MZT2A, INTS15, SRRM2, AMIGO1, SINHCAF, AGAP9, ATXN7L3, ASNS, NFKBIE, TNNT2, DNASE2, BARD1, DHX29, SETDB1, TLN1, HNRNPA1L2, OR7G3, PRPF39,
EEFSEC, SFR1, FOXK1, H3-4, NKAPD1, FAM50A, PI4KB, CHTF8, DAND5, MT2A, IRS1, CCDC93, CHRNG, RRAGA, RAB1A, TRIO, SURF4, DPM1, ZW10, EAF1, RSAD1, NCKAP1, PKHD1, OR1E2, PSMG1,
INPP5K, LUC7L2, FBXO42, FERMT2, INHBE, KLF17, PC, EXTL3, JAZF1, PCNX3, GMNN, CPAMD8, ILK, SHOC2, ZNF273, ZC3H3, MAPK15, SUZ12, RBPJ, GGTLC1, ALG8, ZNF511, USE1, METTL15, VPS4A,
EDC4, OR7G1, MYO1H, ADAM11, PXN, NDE1, MED24, TRAPPC13, PTK2, VCL, ZNF468, TYRP1, WDR26, STRIP1, JUNB, XCL2, TMT1A, GSDMA, MED23, PDK2, C19orf25, HMGN1, EXTL2, SAP130, GZMH,
BTAF1, H2BC26, SEPSECS, COXFA4, COG4, RANBP1, BCL2L2, CERS4, UBIAD1, TRIM28, TSPYL5, DSCC1, ST3GAL1, GOLGA6D, IFNA21, C1QTNF4, DDX39A, PLAC8, UBE2V1, CEP85, SPTSSA, KRABD5, RHPN1, ARF1, CCNB1IP1,
TIMM8A, FOXO3B, ARPC2
